alpha-mannosidosis
Danio rerio, Alliance of Genome Resources disease annotations

A lysosomal storage disease that has material basis in deficiency of the alpha-D-manosidase enzyme resulting in the impairment of cell function from a build up of complex sugars derived from glycoproteins in the lysosome.

Identifier: DOID:3413
Synonyms: alpha-D-mannosidosis; alpha mannosidase B deficiency; alpha-mannosidase deficiencies; alpha-mannosidase deficiency; alpha-Mannosidoses; alpha-mannosidosis, type I
Parent terms: is a Mannosidase Deficiency Diseases
Evidence codes: IEA electronic annotation

Associated genes (1):
- man2b1 (mannosidase, alpha, class 2B, member 1): implicated via orthology, IEA based on MAN2B1 (Hsa), Man2b1 (Mmu)
